# phosphatidic acid metabolic process

Organism: Mus musculus
Source: Gene Ontology annotations
Aspect: biological process
Evidence codes: IDA direct assay; IEA electronic annotation; ISO sequence orthology; ISS sequence or structural similarity

The chemical reactions and pathways involving phosphatidic acid, any derivative of glycerol phosphate in which both the remaining hydroxyl groups of the glycerol moiety are esterified with fatty acids.

Genes annotated directly (7):
- Dgkb (diacylglycerol kinase, beta): involved in, ISS; ISO
- Lpin1 (lipin 1): involved in, ISO; ISS
- Pla2g3 (phospholipase A2, group III): involved in, ISS; IEA; ISO
- Lipc (lipase C, hepatic type): involved in, ISO
- Dgkh (diacylglycerol kinase, eta): involved in, ISO
- Pla2g10 (phospholipase A2, group X): involved in, IDA PMID:12359733; IEA; ISO
- Pla2g6 (phospholipase A2, group VI): involved in, ISS

Further genes annotated to more specific terms (21):
- Dgkq (diacylglycerol kinase, theta)
- Dgka (diacylglycerol kinase, alpha)
- Liph (lipase H)
- Pnpla3 (patatin-like phospholipase domain containing 3)
- Pld1 (phospholipase D1)
- Abhd4 (abhydrolase domain containing 4)
- Dgkk (diacylglycerol kinase kappa)
- Agpat1 (1-acylglycerol-3-phosphate O-acyltransferase 1)
- Gpat2 (glycerol-3-phosphate acyltransferase 2, mitochondrial)
- Gpam (glycerol-3-phosphate acyltransferase, mitochondrial)
- Abhd5 (abhydrolase domain containing 5)
- Pld2 (phospholipase D2)
- Abhd8 (abhydrolase domain containing 8)
- Sh3glb1 (SH3-domain GRB2-like B1 (endophilin))
- Dgkz (diacylglycerol kinase zeta)
- Lipi (lipase I)
- Dgkg (diacylglycerol kinase, gamma)
- Agpat2 (1-acylglycerol-3-phosphate O-acyltransferase 2)
- Dgkd (diacylglycerol kinase, delta)
- Dgki (diacylglycerol kinase, iota)
- Dgke (diacylglycerol kinase, epsilon)

Identifier: GO:0046473
Synonyms: phosphatidic acid metabolism
Parent terms: is a glycerophospholipid metabolic process
Child terms with annotated genes: phosphatidic acid biosynthetic process (23)
